# GLI4 (GLI family zinc finger 4)

Organism: Homo sapiens
Source: TFLink, small- and large-scale evidence

Targets (725):
PSTK, NOL8, NKAPD1, WNT5A, NSA2, FOXM1, AHCYL1, POLG, TGIF1, HNRNPH3, MITD1, MFAP3L, MPHOSPH10, POLR3B, RBL1, NUP107, MROH2A, NR1H2, PCID2, MAP3K3, NME1, GABPB2, ARID5B, DIAPH1, SLC24A1,
FOXJ3, TAB3, TLCD1, C19orf12, TKT, RFC3, COMMD4, COPS2, AGBL5, FAHD1, GEMIN7, ZNF408, MUS81, MLEC, VPS50, DTWD1, VPS52, CCDC167, CACNG8, PRKAB2, NHLRC3, MOCS2, FUS, VWA8, IFTAP,
ITGA3, MRPL39, TFPT, LRP5L, DDX1, DNAJC25, STAT6, KDM3B, EIF3F, PRPF31, DDX49, H2BC26, DNAH2, TAF15, PLXDC1, TBL1X, GPHRB, COPS7B, INTS5, ANO8, ST7, TCTN3, CFAP298, CEPT1, TRIM2,
CYB5R5, UBB, ATP2B4, SLX9, INTS14, BANP, DNAJC24, GIN1, NOP16, ZNF433, DGAT2, MRPL40, NISCH, EIF2D, KMT5B, SAMD4B, TSC22D4, RPS18, LANCL2, ARK2N, KCTD10, ATXN2L, CALM1, AGAP2, GRHL3,
CALM2, APOM, CCNI, HAGH, TVP23B, PHIP, MRPL30, PSME3IP1, VPS25, ZBTB35, DNAJC2, RUNDC3B, RPL7A, FAAH, CACNA1A, MRPS34, EIF4G2, CFAP206, RCOR3, LSG1, CDC123, DRG2, MRPS31, ZNF616, KANSL3,
HDAC2, GALK2, LAS1L, STOML2, THAP10, METTL25, BIRC2, PDE6D, TRIM23, CENPU, POLR2A, PEX3, ZNF331, RTTN, ANKRD13B, RNF103, MTF2, NVL, TMEM69, DGAT1, PLEKHG5, ZMPSTE24, RERE, RPL22L1, LZTS3,
VPS13B, RNF10, FCHSD2, DDIT3, RBSN, PCYT1A, CDK12, SERP1, TIMM9, UQCC6, RUVBL1, CCAR2, GGPS1, TRAPPC13, GTF3C5, EXD3, CDC42SE1, PARP6, CDK1, P2RX6, HTR3A, POFUT3, ZNF302, POLR3E, CASC3,
RPS8, H4C1, NME2, NMNAT1, CFAP20, ZNF233, ARHGEF1, ANKS3, BCAR3, TOP3B, CUL4A, NDUFC2, USP30, DRAM2, AP3S2, AAR2, HIPK4, FAM133B, E2F6, KANSL1, KRR1, PIAS3, PRRG2, CWC27, ZNF689,
C1orf50, JOSD1, JMJD4, ZBTB37, SEC13, MTMR9, ING1, CPSF1, MDFIC, RPL15, GTF3C3, WDR83OS, WDR70, KDELR1, MRPL9, TMEM101, MTERF4, PKNOX1, HELQ, NSL1, MBD6, ZSCAN25, DDX51, DHX9, PPCS,
LZIC, STX6, IPO4, ABHD13, B4GALT7, WTAP, SRRM3, VARS2, NDUFAF1, ADRA1A, GSTCD, FASTKD5, MED18, DHX33, SLFN5, PMF1, CLTC, ANKRD13D, RPL6, MTOR, MAN2C1, HIVEP1, C12orf76, DOC2A, MED4,
ZKSCAN2, CIZ1, NKIRAS1, NIF3L1, RCAN1, VPS72, LIFR, SNUPN, HECTD1, ARPC5L, C12orf43, RAB13, RPS15A, IST1, ARPC3, COQ8A, SNRPD3, ACBD6, DUS1L, SFT2D2, CAMKK1, HACD3, PTMA, ARHGEF16, SPEF2,
PAFAH2, IFT56, FGF9, BCKDHA, STMP1, NDUFS3, PSMD3, OPA1, WDR26, CCNG2, TULP3, MCF2L2, PLAA, MRPL48, SNRPB, RAB18, DNAJB12, FERRY3, METTL15, R3HDM2, IL15, CWF19L1, RPL41, ZFYVE9, HEXIM1,
PROSER1, ATP5MF-PTCD1, PRPSAP1, CAPS2, MRPL3, EDC4, NUCB1, MTIF2, SLC10A7, TRBV13, ARF5, TADA1, CNIH3, IGDCC4, ATP5MF, IFT74, NOXA1, NEK8, UEVLD, BRF2, SSR4, SSBP1, ZBTB45, TMEM41A, PDE4A,
ILF2, NR5A1, PFN2, TMEM68, ZNF704, YAP1, TMEM11, ITGB3BP, TOB2, ZER1, AP4E1, PPIP5K2, ADGRE2, MCEE, PIERCE1, EIF3E, TUT1, WDR24, KDM3A, COMMD2, ZNF391, CDC16, DNAJC28, PLEKHM3, ALDOA,
RHNO1, MPLKIP, ZNF771, ZNF581, ALG10, CCNL1, SLC39A3, TMEM242, TMEM213, WDR36, KCTD2, NCAM1, ATXN7L3, PTCH1, CTNNB1, NKAP, STX16, UNC5B, ANKRD40, SLMAP, UBOX5, BAG6, PTCD1, TM9SF2, KDM5A,
FAM162A, AGK, SUPT7L, DNM1, BMS1, FNBP1, NEK9, TSC1, CALM3, COQ5, BAZ2A, EME2, STX16-NPEPL1, TARS2, SF3A3, GFI1B, YARS1, RPL5, EIF2B3, TLE2, PTPN11, ZNF770, NDUFA12, KMT2A, TSPAN10,
CRHR1, HOMER1, SUGCT, EML2, NUF2, NPLOC4, RBBP5, INTS12, TSFM, INTS6, ARID4B, COX16, NUDT5, NCEH1, TLCD3B, STT3B, SMG8, GOLGA3, ADORA2A, CCDC88A, NRSN2, PEX5, HIRA, MRPL21, PARL,
MRPS2, DTX3, GRPEL2, UAP1, DDX55, TATDN3, TNNC1, TGS1, POLDIP3, INO80C, DMAP1, SOD2, STX18, ARHGAP1, RBM28, ZBED8L, PPP6R1, PTGES3, ATP6V0E2, ARL6IP1, CCDC97, RBFOX2, KLHDC9, NR0B2, ARHGAP45,
JRK, NUDT19, ZNF609, TRAM1, STEAP2, ALKBH3, CCNC, CDC73, SLC25A23, OSBPL7, RPL38, MRPS18C, KCTD5, EYA1, NSFL1C, STAT3, VPS45, FGFBP3, CCDC137, ZBTB4, TF, TICRR, PRPF18, CFAP298-TCP10L, SLC44A1,
SPRED1, MESD, ANXA2R, MISFA, ENPP3, C17orf75, OGT, CCDC59, ELF1, SETD1A, RPS7, FANCM, WDR83, DISC1, MIX23, TIPIN, CCT6A, ACOT7, NKX2-1, BNIP1, NDUFS7, SMG5, GPBP1L1, TMEM79, PIH1D2,
GUCD1, CASP7, EFCAB7, C1GALT1C1, SMG7, SUPT3H, CCDC77, SHLD3, BRWD1, GLI1, MAPK3, RPL36, NOSIP, CDC50A, ADAT2, TMEM248, ADPGK, CDK5RAP1, TRUB1, RAD52, RPL29, PEX13, ICE2, AJUBA, PHACTR4,
TIAL1, TCF3, RASD2, HMGXB4, ZBTB40, TEFM, MKRN2, CDKL3, KRABD3, UTP3, DNAJC25-GNG10, METTL9, CUEDC2, IRX6, RGS5, SREK1IP1, SEC22B, ANAPC5, LIG4, ID2, ALG5, ZNF579, TRIP4, PPARD, NAGA,
MOK, MED22, B3GALNT2, DHX16, ZNF221, SAR1B, MCM7, ZNF461, ZNF580, FLNB, MT-CYB, TRMT61B, NAGLU, DHPS, SLC4A1AP, CASTOR3P, TRDMT1, TACO1, PSMB3, SMARCD2, VPS51, WDR11, PAXBP1, UBE3B, REXO4,
RAB11A, SLCO5A1, FBXO4, SELENOH, MCF2L, DSTYK, NUDT15, KIAA0586, MVK, FAM227B, OAZ3, CLPB, AURKAIP1, PITHD1, ZC3HC1, MTR, OTUB2, GBA1, KBTBD4, RPS4X, TBC1D19, MPP2, NAPEPLD, MBTPS2, DPP8,
CENPP, HMGB1, NFE2L2, TSLIG3B, PSPH, IER5, ADGRV1, TAFAZZIN, TMED1, IGHMBP2, RHOT2, RPL37, ZC3H6, SMO, MRPL16, ZNF205, ZNF569, EXOSC3, TNPO3, FRA10AC1, MYOF, DALRD3, METAP2, NDUFC2-KCTD14, HNRNPA1,
GFM2, EXOSC8, DCP1A, TMEM63A, TAF12, NOTCH1, ISY1, ZNF775, USPL1, RDH14, C19orf53, OTUD7B, RRP15, ZSCAN9, ZNF827, RAB11FIP2, ZEB2, EPOR, MARK4, CD8A, NOL12, NOC4L, EIF1AD, IMP3, HDGF,
AFG1L, PAAT, AP4M1, AIFM1, ECHS1, DLEU1, WDR62, GSTO1, DPY19L4, SLC25A21, ARHGEF12, LRRC49, GTPBP3, KIAA0408, GTF2B, REEP5, PSMC2, ATF1, ZNF3, MRPL58, ZNF282, PSMF1, DPP9, GTF2H4, TTC4,
PSCA, SSBP2, ADAP2, KLHL20, ATP13A4, TSEN15, SLC33A1, GPR101, INTS2, MED23, PUS10, DDX19A, DHX30, RASGEF1B, SNRNP35, PEMT, HSP90AB1, NDUFAF3, SNAP47, PPIL3, ZNF570, ZNF165, IDH3G, DDX59, CCDC107,
WDR47, KCTD3, ZMYND12, SLC39A11, ZNF821, KDM5C, BANF1, FBXW8, HMGXB3, ITSN1, DMAC2L, SLFN11, S100PBP, UBE2B, ABHD4, EXD2, RAD51AP1, ABRAXAS2, MRPL44, INKA2, TSPAN31, PCLAF, SRP9, ARID1A, PIGL
